# Lymphocyte, Pancreas, Pancreatic Cancer

Organism: Mus musculus
Source: CellMarker 2.0
Tissue: Pancreas
Condition: Pancreatic Cancer

Marker genes (1):
- Lyve1 (lymphatic vessel endothelial hyaluronan receptor 1): experiment (PMID 31495721)

Cell Ontology: CL:0000542
Papers: Lymphatic vessel remodeling and invasion in pancreatic cancer progression. EBioMedicine 2019 (PMID 31495721)
